Organism: Homo sapiens
Source: miEAA, miRTarBase mature

microRNAs (1):
hsa-miR-26b-5p

microRNA set: C1QB
